# congenital disorder of glycosylation In

Organism: Danio rerio
Source: Alliance of Genome Resources disease annotations
Evidence codes: IEA electronic annotation

A congenital disorder of glycosylation I that is characterized by poorly coordinated suck resulting in difficulty feeding and failure to thrive, myoclonic jerks with hypotonia and brisk reflexes progressing to a seizure disorder, roving eyes, developmental delay, poor to absent visual contact, and sensorineural hearing loss and has material basis in homozygous or compound heterozygous mutation in the RFT1 gene on chromosome 3p21.

Associated genes (1):
- rft1 (RFT1 homolog): implicated via orthology, IEA based on RFT1 (Hsa)

Identifier: DOID:0080566
Synonyms: CDG1N; CDG In; CDGIn; congenital disorder of glycosylation 1n; congenital disorder of glycosylation, type 1N; congenital disorder of glycosylation, type In
Parent terms: is a congenital disorder of glycosylation type I; is a autosomal recessive disease
